PMC4907486-ppat.1005660.s014.xlsx-WA314ΔYopM Vs WA314 6H down-Associated Gene Name
Homo sapiens, Enrichr library Rummagene signatures

Study: PMC4907486
Set type: gene sets mined from supplementary tables of open-access papers
Resource: https://rummagene.com/

Labelled down (834):
AARS1, AATF, ABRACL, ACVR1B, ADAMTS4, ADO, ADRB2, ADSL, AGK, AIF1, AIM2, AIMP2, AK2, ALKBH3, ALKBH8, AMER1, AMMECR1, AMOTL2, ANKLE2, ANKRD22, ANKRD40, ANP32B, ANXA7, AP1AR, APOBEC3B,
APOBEC3D, APOBEC3F, APOBEC3G, APOBEC3H, APTX, ARF6, ARHGAP31, ARID3A, ARL4A, ARL8B, ARMH3, ARPC1A, ARPC5, ASAP1, ASNS, ASS1, ASTE1, ATG3, ATP10A, ATXN7L1, AZI2, B3GNT2, BATF, BATF2, BATF3,
BAZ1A, BCL11A, BCL2, BCL2A1, BCL2L1, BCL2L14, BCL6, BEX4, BHLHE40, BLVRA, BMAL1, BMAL2, BOC, BOD1, BOD1L2, BPGM, BRD7, BYSL, BZW2, C1QA, C1QBP, C1QC, C1R, C1RL, C1S,
C2CD5, CA13, CACHD1, CAMK1G, CARM1, CARS1, CASP1, CASP4, CASP5, CASP7, CATSPERB, CAVIN4, CBFB, CBX4, CCL2, CCNB1, CCNB1IP1, CCND1, CCNJ, CCR4, CCR5, CCRL2, CCT2, CCT5, CCT6A,
CCZ1, CCZ1B, CD163, CD209, CD226, CD274, CD40, CD74, CD93, CDC123, CDC73, CDK17, CDK4, CDK7, CDKL1, CDKN2D, CDV3, CEBPG, CEMIP2, CFB, CFH, CGAS, CHCHD3, CHCHD4, CHORDC1,
CHRAC1, CHST3, CHSY1, CHTOP, CISH, CKB, CLCF1, CLEC2D, CMC2, CMSS1, CNP, CNTLN, CNTN2, COA7, COL23A1, COLGALT2, COMMD1, COMMD9, COQ10B, CPNE8, CSF2RB, CSF3, CSRNP1, CTNNBL1, CTPS1,
CWC27, CXCL10, CXCL11, CXCL9, CYCS, CZIB, DAP, DCAF12, DCAF13, DCPS, DCTD, DDIT3, DDIT4, DDX10, DDX21, DDX31, DDX59, DENND2D, DENND5A, DENR, DHX37, DHX58, DKC1, DNAAF1, DNAJC8,
DOT1L, DR1, DRAM1, DRG1, DTD1, DTNBP1, DUSP12, DUSP22, DUSP3, DUSP6, DYNLRB1, DYNLT1, DYRK3, E2F6, EAF1, ECPAS, EEF1AKMT3, EEF2KMT, EGR3, EHD2, EI24, EIF1, EIF1AX, EIF1AY, EIF2S2,
EIF3H, EIF3J, EIF3M, EIF4EBP1, EIF4H, EIF5A, EIF5AL1, ELK3, ELMO2, ENPP2, ENTHD1, ENY2, EREG, ERH, ERICH1, ESF1, ETS1, EXOC2, EXOSC7, EXOSC8, EXT1, EYA4, F13A1, F5, F8A1,
F8A2, F8A3, FAM177A1, FAM241A, FAM86B1, FAM86B2, FAM89A, FBXL5, FBXO22, FBXO6, FCN1, FCN2, FCRL6, FNIP2, FOSL1, FYTTD1, G0S2, GAB2, GAB4, GALNT3, GART, GBP1, GBP2, GBP3, GBP5,
GCA, GCH1, GGCT, GGPS1, GGT5, GLRX, GLRX2, GMPR, GNA13, GNG10, GOLPH3, GORAB, GOSR1, GPATCH4, GPCPD1, GPR183, GRB10, GREM1, GRPEL1, GSPT1, GTF2A2, GTF2E2, GTF2H1, GTF3A, GTF3C6,
GUCY1A1, HAPLN3, HAPSTR1, HAX1, HBEGF, HDAC4, HEATR3, HEG1, HEMK2, HERC6, HES1, HESX1, HIF1A, HINT3, HIVEP2, HIVEP3, HLA-DQA1, HLA-DQA2, HLA-DQB1, HLA-DQB2, HLA-DRA, HNRNPD, HNRNPF, HSCB, ICAM1,
IDH3A, IDO1, IFI35, IFITM1, IFITM2, IFITM3, IFRD1, IGF1, IL10, IL12A, IL1B, IL1RAP, IL1RN, IL23A, IL27, IL4R, ILDR1, INO80C, INPP1, INPP4B, INTS12, IRAK2, IRF7, IRF8, ISG20,
JAK3, JAKMIP2, JDP2, JMJD6, KARS1, KCNQ4, KCNS3, KCTD12, KCTD5, KDM1B, KIAA0040, KIAA1671, KIF21B, KIF5B, KIR2DL1, KIR2DL2, KIR2DL3, KIR2DL4, KIR2DL5A, KIR2DL5B, KIR2DP1, KIR2DS1, KIR2DS2, KIR2DS3, KIR2DS4,
KIR2DS5, KIR3DL1, KIR3DL2, KIR3DL3, KIR3DP1, KIR3DS1, KLF2, KLF4, KLF7, KLF9, KLHL2, KMT5A, KRI1, KRR1, L3MBTL4, LACTB, LAP3, LAT2, LCP2, LEO1, LIMK2, LITAF, LMNB1, LMNB2, LMO2,
LMO4, LONRF1, LONRF3, LRP12, LSM2, LSM6, LTA, LYAR, LYRM1, LYSMD2, MAGOH, MAGOHB, MAK16, MAML2, MAP2K3, MAP3K4, MAP7D3, MAPK6, MAPKAPK2, MAPKAPK5, MARK2, MARK3, MAX, MB21D2, MCL1,
MCUB, MCUR1, MED10, MED13L, MED30, MED8, MEFV, METAP1D, METAP2, METRNL, METTL1, METTL5, MICALL1, MIDEAS, MIOS, MIX23, MLKL, MLLT10, MLX, MMP10, MMP2, MOB3C, MOB4, MRAS, MRFAP1,
MRFAP1L1, MRM2, MRPL17, MRPL18, MRPL21, MRPL27, MRPL3, MRPL9, MRPS10, MRPS18C, MRPS23, MRPS30, MRPS33, MRPS9, MSANTD3, MTF1, MTHFD1L, MTHFD2, MTRR, MUC1, MYO10, MZT1, N4BP2L1, NACA, NAMPT,
NANP, NANS, NAT10, NCOA5, NCOA7, NCS1, NDUFAF2, NDUFAF4, NEXN, NFKB1, NFYC, NIFK, NIP7, NME6, NOCT, NOL10, NOL11, NOL7, NOLC1, NOP14, NOP16, NOPCHAP1, NR1D1, NR4A3, NSL1,
NSMAF, NSRP1, NSUN2, NUCLEOLIN, NUDCD2, NUDT15, NUDT16, NUDT19, NUFIP1, NUP35, OGFOD1, OLA1, OSM, OSR2, OTULIN, PABPC1, PABPC3, PAK1IP1, PARP12, PATL1, PCNX1, PDCD2, PDCD5, PDCL3, PDE12,
PDRG1, PDSS1, PELO, PFDN1, PFDN2, PFKP, PHF11, PHF5A, PHGDH, PI4K2B, PID1, PIK3AP1, PIK3CD, PIK3R1, PIM3, PITPNB, PLEKHA4, PLGRKT, PLPBP, PLSCR1, PLTP, PMP22, PNO1, PNP, PNPT1,
POGK, POGLUT3, POLR1B, POLR2D, POLR3D, PPA1, PPARD, PPID, PPIL1, PPP2R2A, PPP3CC, PPP4R1, PPRC1, PPTC7, PRKCH, PRMT3, PROSER1, PRPF3, PRXL2C, PSAT1, PSMA4, PSMA6, PSMB1, PSMB2, PSMB7,
PSMB8, PSMB9, PSMC2, PSME1, PSME2, PSME3, PSPC1, PSPH, PTEN, PTGES3, PTK2B, PTPN2, PTPRE, PTX3, PUDP, PUM3, PUS3, PUS7, QRSL1, QTMAN, RAB10, RAB21, RAB28, RAB29, RAB31,
RAB8A, RALB, RALGDS, RAN, RANBP3L, RAP1B, RAP1BL, RAPGEF2, RASA3, RASGEF1B, RASSF3, RASSF5, RB1, RBCK1, RBM18, RBM28, RBM3, RBMS1, RBX1, REM1, RFC2, RGL1, RGS10, RHOB, RHOH,
RILPL2, RIN2, RIOK1, RIOX2, RMC1, RND3, RNF11, RNF185, RNF2, RNF4, RNF41, RPF2, RPIA, RPL11, RPL12, RPL15, RPL22, RPL26, RPL26L1, RPL27, RPL27A, RPL32, RPL34, RPL4, RPL5,
RPL7L1, RPS12, RPS13, RPS15A, RPS24, RPS27A, RPS4X, RPS6, RPS7, RPS8, RRAGC, RRP15, RRP36, RSL1D1, RTCA, RTCB, RTRAF, RUBCNL, RWDD1, S100A3, S100B, S1PR1, SAP18, SAV1, SBNO2,
SCARF1, SDC4, SDHAF3, SEH1L, SELL, SEMA3A, SEMA4D, SEPHS2, SERPINB1, SERPINB2, SERPINB8, SERPINB9, SFPQ, SH2B3, SH3BP2, SH3PXD2B, SHMT2, SLA, SLAMF1, SLC25A13, SLC25A25, SLC25A32, SLC25A33, SLC25A37, SLC2A14,
SLC2A3, SLC38A5, SLC43A3, SLC7A1, SLC7A5, SLC9B2, SLCO4A1, SMAD7, SMG7, SMIM15, SMIM3, SMS, SMURF1, SNAPC1, SNAPIN, SNRNP27, SNRPD1, SNRPF, SNX17, SOCS2, SOCS3, SPATS2L, SPHK1, SPRED1, SPRED2,
SPRY2, SPRY4, SPRYD7, SRFBP1, SRRD, SS18L2, SSTR2, ST3GAL5, STAMBPL1, STAP1, STARD5, STARD8, STAT3, STAT6, STING1, STK3, STOML1, STX3, SUB1, SYNE3, SYNPO2, SZRD1, TAF1A, TAF9, TAGAP,
TANC1, TAP1, TAP2, TARS1, TBC1D22B, TBCA, TBPL1, TBX21, TCEA1, TCF7L1, TDRD7, TFDP1, TFDP3, TGFA, THAP1, THBD, THUMPD3, TIFA, TIMM44, TIMM9, TIPIN, TIPRL, TLE3, TLNRD1, TLR2,
TMA16, TMEM106A, TMEM119, TMEM126B, TMEM171, TMEM26, TMEM268, TNF, TNFRSF10A, TNFRSF10B, TNFRSF10C, TNFRSF10D, TNFSF15, TNFSF9, TNIP1, TNIP3, TOMM34, TOP1, TP53BP2, TPM3, TRAF3IP2, TRDMT1, TRIB3, TRIM44, TSEN15,
TSR1, TTC1, TTC27, TTC7B, TUBB, TUBE1, TXNL4B, UAP1, UBALD2, UBASH3B, UBE2E1, UBE2E2, UBE2F, UBE2G2, UBE2L3, UBE2L5, UBE2N, UBE2NL, UBE2Q1, UBE3C, UBP1, UCK2, UGCG, UMPS, UNC13A,
UPB1, UPP1, USP10, USP3, USP31, USP32, USP6, USP6NL, UTP14A, UTP14C, UTP18, UTP20, UTP4, VASP, VCAM1, VIM, VMA12, WARS1, WDR3, WDR55, WDR74, XIRP1, XPNPEP1, XPO5, XTBD1,
YARS1, YBX1, YBX3, YRDC, YWHAE, YWHAH, ZBTB32, ZNF697, ZPR1
